quinolinate biosynthetic process
Danio rerio, Gene Ontology annotations

The chemical reactions and pathways resulting in the formation of quinolinate, the anion of quinolinic acid, also known as 2,3-pyridinedicarboxylic acid.

Identifier: GO:0019805
Synonyms: quinolinate anabolism; quinolinate biosynthesis; quinolinate formation; quinolinate synthesis
Parent terms: is a dicarboxylic acid biosynthetic process; is a quinolinate metabolic process; is a pyridine-containing compound biosynthetic process
Aspect: biological process
Evidence codes: IBA biological aspect of ancestor; IEA electronic annotation; ISS sequence or structural similarity

Genes annotated directly (3):
- haao (3-hydroxyanthranilate 3,4-dioxygenase): involved in, ISS; IBA; IEA
- kmo (kynurenine 3-monooxygenase): involved in, IEA
- kynu (kynureninase): involved in, IEA
